Organism: Homo sapiens
Source: Rat Genome Database disease ontology annotations
Evidence codes: IAGP association of genotype and phenotype

Genes annotated directly (1):
- CLEC3B (C-type lectin domain family 3 member B): IAGP from ClinVar; IAGP from OMIM

Disease: retinal macular dystrophy 4
A retinal macular dystrophy characterized by late-onset macular degeneration, with multiple drusen-like deposits, macular geographic atrophy, and choroidal neovascularization that has material basis in heterozygous mutation in the CLEC3B gene on chromosome 3p21.
Identifier: DOID:0070441
Synonyms: MCDR4
Parent terms: is a retinal macular dystrophy
